# bronchitis

Organism: Xenopus tropicalis
Source: Alliance of Genome Resources disease annotations
Evidence codes: IEA electronic annotation

A bronchial disease that is an inflammation of the bronchial tubes. It is caused by bacteria and viruses. The disease has symptom cough with mucus, has symptom shortness of breath, has symptom low fever and has symptom chest tightness.

Associated genes (2):
- cyp1a1 (cytochrome P450 family 1 subfamily A member 1): implicated via orthology, IEA based on CYP1A1 (Hsa)
- hdac2 (histone deacetylase 2): marker via orthology, IEA based on Hdac2 (Rno)

Further genes annotated to more specific terms (34):
ace adrb2 apcs.2 apcs.3 ccl5 cd40 cd86 cdhr3 crp.1 crp.2 ctsg cxcl10 cxcl9 edn1 foxp3 gc il1b LOC100495470 LOC100496055 LOC105946938 LOC108647333 LOC116406716 mbl2 mhc1-uaa mhc1-uca
mmp9.2 muc1 muc5ac nos2 nos3 tap2 tlr9 tnfrsf1a XB5952892

Identifier: DOID:6132
Synonyms: acute bronchitis; Bronchitides; chest cold; chest infection; chronic bronchitis; CI - chest infection
Parent terms: is a bronchial disease; is a Inflammation; is a Respiratory Tract Infections
Child terms with annotated genes: bronchiolitis (34)
